Mybl2 (Myb proto-oncogene like 2)
Mus musculus, RegNetwork

Targets (24):
- Pla2g4a (phospholipase A2, group IVA (cytosolic, calcium-dependent))
- Cdca5 (cell division cycle associated 5)
- Esrrb (estrogen related receptor, beta)
- Nr0b1 (nuclear receptor subfamily 0, group B, member 1)
- E2f5 (E2F transcription factor 5)
- Rbl1 (RB transcriptional corepressor like 1)
- Uhrf1 (ubiquitin-like, containing PHD and RING finger domains, 1)
- Uchl1 (ubiquitin carboxy-terminal hydrolase L1)
- Ikzf2 (IKAROS family zinc finger 2)
- Ccnd1 (cyclin D1)
- Lox (lysyl oxidase)
- Rbl2 (RB transcriptional corepressor like 2)
- Tfcp2l1 (transcription factor CP2-like 1)
- Cdk1 (cyclin dependent kinase 1)
- Pou5f1 (POU domain, class 5, transcription factor 1)
- Sftpa1 (surfactant associated protein A1)
- Tfdp2 (transcription factor Dp 2)
- E2f1 (E2F transcription factor 1)
- AW146020
- Tpx2 (TPX2, microtubule-associated)
- Fgf4 (fibroblast growth factor 4)
- Col1a1 (collagen, type I, alpha 1)
- Tk1 (thymidine kinase 1)
- E2f4 (E2F transcription factor 4)
